Organism: Rattus norvegicus
Source: miEAA, miRBase Family precursor

microRNAs (2):
rno-mir-299a, rno-mir-299b

microRNA set: mir-299
